# regulation of vascular endothelial cell proliferation (GO:1905562)

Organism: Homo sapiens
Source: miEAA, GO Annotations mature

microRNAs (2):
hsa-miR-150-5p hsa-miR-200c-3p
